# alpha-beta T cell receptor complex

Organism: Homo sapiens
Source: Harmonizome dataset GO Cellular Component Annotations 2025
Set type: cellular component
Association: gene-cellular component associations from curated gene annotations
Measurement: association by literature curation

A T cell receptor complex in which the TCR heterodimer comprises alpha and beta chains, associated with the CD3 complex; recognizes a complex consisting of an antigen-derived peptide bound to a class I or class II MHC protein. (Gene Ontology, GO_0042105)

Genes (7):
CD3D, CD3E, TARP, THRB, NCOR2, CD247, TRA

Link: http://amigo.geneontology.org/amigo/term/GO:0042105
